ABpraa
Caenorhabditis elegans, WormBase anatomy annotations

embryonic cell

Identifier: WBbt:0006007
Parent terms: is a embryonic cell

Genes expressed here (20):
- ceh-16 (Homeobox protein engrailed-like ceh-16): WBPaper00024903
- ceh-43 (Homeobox domain-containing protein;Homeobox protein ceh-43): WBPaper00004947
- cnd-1 (Neurogenic differentiation factor 1): WBPaper00004409; WBPaper00031983
- egl-18 (Putative transcription factor egl-18): WBPaper00004833
- elt-6 (Transcription factor elt-6): WBPaper00004833
- glp-1 (glp-1/Notch intracellular domain): WBPaper00001941
- hcp-3 (Histone H3-like centromeric protein hcp-3): uncertain, WBPaper00005281
- inx-3 (Innexin-3): WBPaper00005835
- mes-3 (Polycomb protein mes-3): WBPaper00005019
- mrg-1 (Mortality factor related protein 1): WBPaper00028985
- nhr-2 (Nuclear hormone receptor family member nhr-2): WBPaper00002779
- pes-1 (Forkhead box protein pes-1): WBPaper00001926
- plp-1 (Transcriptional activator plp-1): WBPaper00032400
- scc-1 (Sister chromatid cohesion protein 1): WBPaper00005937
- sdz-33 (F-box associated domain-containing protein sdz-33): WBPaper00024645
- sdz-36 (SKN-1 Dependent Zygotic transcript): WBPaper00024645
- sdz-4 (F-box domain-containing protein): WBPaper00024645
- sun-1 (Sun domain-containing protein 1): WBPaper00006526
- ten-1 (EGF-like domain-containing protein;Teneurin-1;Tox-GHH domain-containing protein): WBPaper00025239
- unc-40 (Netrin receptor unc-40): WBPaper00002571
